ATP6V1D
Homo sapiens, Enrichr library BioPlex 2017

Set type: proteins that physically interact with the named protein or belong to its complex
Resource: http://bioplex.hms.harvard.edu/

Genes (14):
- ATP6AP2 (ATPase H+ transporting accessory protein 2)
- ATP6V0A2 (ATPase H+ transporting V0 subunit a2)
- ATP6V0D1 (ATPase H+ transporting V0 subunit d1)
- ATP6V1B1 (ATPase H+ transporting V1 subunit B1)
- ATP6V1C2 (ATPase H+ transporting V1 subunit C2)
- COG6 (component of oligomeric golgi complex 6)
- DEFA5 (defensin alpha 5)
- FXYD1 (FXYD domain containing ion transport regulator 1)
- MARCKSL1 (MARCKS like 1)
- NDUFA13 (NADH:ubiquinone oxidoreductase subunit A13)
- SPINK2 (serine peptidase inhibitor Kazal type 2)
- TLDC2 (TBC/LysM-associated domain containing 2)
- TNFRSF8 (TNF receptor superfamily member 8)
- UBA5 (ubiquitin like modifier activating enzyme 5)
